# Cebpd (CCAAT/enhancer binding protein delta) (part 2 of 2)

Organism: Mus musculus
Source: UniBind robust binding sites
Method: ChIP-seq peaks with a well-placed motif match, within 1000 bases of a transcription start site; from most of the collection's experiments

Genes with a site, most supported first, continued:
Aoah, Zkscan3, Nkapl, Zkscan8, H3c11, Prss16, ENSMUSG00000113440, ENSMUSG00000104750, H3c8, ENSMUSG00000105109, H2bc6, H1f4, ENSMUSG00000080741, H4c1, BC005537, Rpp40, Gm48746, ENSMUSG00000114732, Riok1, Cage1, Txndc5, Gm47061, Gm47067, Gcnt2, ENSMUSG00000114662,
Nedd9, ENSMUSG00000114585, Gm10790, Ranbp9, Cd83, Fam8a1, Nup153, Tpmt, Kdm1b, Dek, Ninj1, Spin1, Gm32834, Cks2, Sptlc1, Sfxn1, Grk6, Dok3, Cxcl14, Lect2, Ubqln1, Isca1, ENSMUSG00000089875, Ptch1, Prxl2c,
Zfp712, ENSMUSG00000114516, Gm28557, Zfp874b, Zfp748, 9430065F17Rik, Srd5a1, Nsun2, Clptm1l, Exoc3, Pcsk1, Gm48566, Adgrv1, Mef2c, Ccnh, Rasa1, Atg10, ENSMUSG00000114055, Wdr41, Zbed3, Fam169a, Tnpo1, Gm35215, Gtf2h2, ENSMUSG00000052293,
Nln, Rgs7bp, Zswim6, Smim15, Depdc1b, ENSMUSG00000090358, Plpp1, Mocs2, Itga1, Gm49395, Parp8, Mrps30, ENSMUSG00000097411, Zbtb35, Rpp14, Cep15, Gm49355, Il3ra, Gm48860, Ube2e2, Nudt13, Sec24c, Pofut4, Plau, Ap3m1,
Adk, Dusp13b, Gm23502, Gm32307, Actr8, ENSMUSG00000114553, Sfmbt1, Pbrm1, Gnl3, Nisch, Hacl1, Btd, Gm49387, Dph3, Oxnad1, Ncoa4, Tmem273, Wdfy4, Gm17940, Ghitm, Txndc16, Gpr137c, Psmc6, ENSMUSG00000086124, Gmfb,
Gch1, Gm49307, Gm49156, Slc39a2, Mettl3, Slc7a7, Mrpl52, Mir686, Pabpn1, ENSMUSG00000100162, Psme1, Psme2, Ipo4, Mdp1, 2410022M11Rik, Nup58, Spryd7, ENSMUSG00000097997, ENSMUSG00000098626, Extl3, Elp3, Ptk2b, ENSMUSG00000114618, Slc39a14, Reep4,
Nudt18, Gm4606, ENSMUSG00000089733, Gm49200, Siah3, 4930431P22Rik, Gm49001, Mtrf1, Tdrd3, ENSMUSG00000115242, Mir5130, Kctd12, Gm34643, Acod1, Cln5, Scel, Rbm26, 4930449E01Rik, Cldn10, Mbnl2, Rap2a, Gpr18, Rimoc1, Gm2093, ENSMUSG00000087221,
Ttc33, ENSMUSG00000087532, Gm7666, Gm2245, Nadk2, Tars1, ENSMUSG00000092919, Gm38341, Retreg1, Otulin, ENSMUSG00000115161, Trio, Vps13b, Spag1, Zfp706, Gm26766, Ubr5, Gm49312, Gm8705, Gm49254, Oxr1, Rad21, Ext1, Zhx2, Cyrib,
Asap1, Sla, Ndrg1, ENSMUSG00000091412, St3gal1, Zfat, Top1mt, Plec, Gpaa1, Hsf1, Bop1, Dgat1, Kifc2, Zftraf1, Gpt, Slc33a2, Lrrc14, Recql4, Ncf4, Csf2rb2, Gm26329, Cyth4, Triobp, Maff, Tab1,
Rps19bp1, 8430426J06Rik, ENSMUSG00000080527, Gm22067, Polr3h, Srebf2, Smdt1, Naga, Gm29019, Pacsin2, Tspo, ENSMUSG00000086424, Gm22818, Brd1, Pim3, Mir6958, Alg10, Mir7648, Gxylt1, Slc38a1, Slc38a2, Gm38144, Wnt1, Bcdin3d, Gm25897,
Atf1, Tmt1a, Galnt6, Nr4a1, Itgb7, Aaas, Gm36246, ENSMUSG00000052414, Atf7, Cbx5, Hnrnpa1, Itga5, Nckap1l, Zfp263, Naa60, Gm20695, Trap1, Tfap4, Cdip1, Ubald1, Anks3, Dnaaf8, Glyr1, Ubn1, Eef2kmt,
Pmm2, Tmem186, Gm25805, Ciita, Txndc11, ENSMUSG00000076258, Zc3h7a, Bfar, Pphln1-ps1, ENSMUSG00000089207, Bmerb1, Ifitm7, Gm49517, Abcc1, Fgd4, Ppil2, 2610318N02Rik, Mir301b, ENSMUSG00000116777, Ess2, Slc25a1, Yeats2, Liph, Dgkg, Eif4a2,
St6gal1, Bcl6, Gm37419, Lpp, Il1rap, Ccdc50, Atp13a3, Fam43a, Pigz, Gm49731, Muc20, Hacd2, ENSMUSG00000116840, Cd86, Polq, Gsk3b, Cox17, ENSMUSG00000095464, Pla1a, Cd80, Gm9968, Atp6v1a, Atg3, Slc35a5, Gm15591,
Plcxd2, Nfkbiz, Nxpe3, Rpl24, Gm28037, ENSMUSG00000102101, Tomm70a, Gm9584, Samsn1, Nrip1, Gm37063, Mir155, Gabpa, Atp5pf, Gm10791, Gm49226, Usp16, Gm22808, ENSMUSG00000116582, Mis18a, Synj1, Il10rb, Ifnar1, Tmem50b, ENSMUSG00000087190,
Smim11, Runx1, Cbr3, Morc3, Pigp, Ttc3, Mx1, Mx2, Zbtb21, Tfb1m, 1700102H20Rik, ENSMUSG00000116644, 4930452A19Rik, Qki, Igf2r, ENSMUSG00000089525, Gm49959, Acat3, Sod2, ENSMUSG00000085705, Wdr27, 1600012H06Rik, Pdcd2, Riok2, Gm53028,
Lix1, Lnpep, Gm49761, Gm50433, Zfp945, Bicdl2, 9530082P21Rik, Elob, Prss21, Prss30, Tedc2, Ccnf, Rnps1, D330041H03Rik, E4f1, Noxo1, Gfer, Hagh, Fahd1, Spsb3, Nubp2, Uqcc4, Haghl, Wdr90, Dusp1,
Ergic1, Bnip1, Gm17382, Itpr3, Bltp3a, Gm49803, Tcp11, Gm50238, Kctd20, ENSMUSG00000117080, BC004004, Pim1, Gm26885, Zfand3, Gm50019, Abcg1, Brd4, Akap8, Zfp811, Gm26693, Pram1, Cd320, H2-K1, Hsd17b8, Psmb8,
Rnf5, Cfb, Neu1, Hspa1b, Hspa1l, Hspa1a, Csnk2b, Gpank1, Tnf, Ddx39b, Mrps18b, Ppp1r10, Trim39, H2-M3, ENSMUSG00000092556, Or5v1, ENSMUSG00000118642, Cenpq, Mmut, Nfkbie, Slc35b2, Gtpbp2, Lrrc73, Srf, Mea1,
Klhdc3, Cnpy3, Taf8, Nfya, Oard1, Rab5a, Yju2, Gm16712, Fem1a, Safb2, Safb, Fer, A930002H24Rik, Togaram2, Ypel5, Lclat1, Slc30a6, Gm31645, Strn, Cebpzos, Prkd3, Qpct, Galm, Srsf7, Ttc39d,
Cdkl4, Pkdcc, Eml4, Ppm1b, 1110020A21Rik, Foxn2, Cul2, Kif5b, Epc1, Mpp7, Usp14, Abhd3, 4930563E18Rik, Osbpl1a, Zfp35, Rprd1a, Ammecr1l, Gypc, Wdr36, Cdc23, Fam53c, Egr1, Gm22200, Hspa9, Sil1,
Gm50149, Paip2, Gm50163, ENSMUSG00000091842, Ube2d2a, Ankhd1, Cd14, Ndufa2, Ik, ENSMUSG00000065145, BC037039, Hdac3, Rell2, Tnfaip8, ENSMUSG00000086600, Srfbp1, Lox, Cep120, Chsy3, Dctn4, Cd74, Pdgfrb, Nedd4l, ENSMUSG00000114210, Gm22567,
Lman1, Afg3l2, Ptpn2, Tcf4, ENSMUSG00000076229, ENSMUSG00000117754, Nfatc1, Atp9b, 4930445N18Rik, 4930592I03Rik, Tshz1, Tmx3, Gm45871, Ppp6r3, Chka, Aldh3b1, Gm50327, Gstp3, Cdk2ap2, Rps6kb2, Tbc1d10c, Ppp1ca, Gm50230, Clcf1, ENSMUSG00000117873,
2010003K11Rik, Rbm4, Rbm14, Gm21992, Peli3, Mrpl11, Gm54420, Rab1b, Fosl1, Ccdc85b, Kat5, Rela, ENSMUSG00000098543, Mrpl49, Fau, Snx15, Ppp2r5b, Atg2a, ENSMUSG00000079467, Esrra, Otub1, Rtn3, Atl3, Slc3a2, Polr2g,
Eml3, Rom1, Eef1g, Incenp, ENSMUSG00000118100, Gm50324, Fth1, Vps37c, ENSMUSG00000101264, AW112010, Gm5692, Ms4a6c, Gm38275, Dtx4, Gm47242, ENSMUSG00000086213, Tle4, ENSMUSG00000118047, 2410080I02Rik, Fxn, Zng1, Pum3, Plpp6, Spata6l, Jak2,
ENSMUSG00000117964, Cstf2t, Gm29946, Rnls, Fas, Pank1, ENSMUSG00000117990, Btaf1, Marchf5, Hhex, Myof, Frat2, Pyroxd2, Slf2, Sfxn3, ENSMUSG00000117848, Kazald1, Poll, Dpcd, Oga, Gm24610, Arl3, Sfxn2, Taf5, Sfr1,
Cfap43, ENSMUSG00000118369, Ccdc186, Gm50440, Cacul1, Sfxn4, Gm23691, Optn, Camk1d, Gm28641, Hacd1, Stam, Stamos, Arl5b, Nsun6, Gm38257, Spag6, Carlr, Enkur, Thnsl1, Dph7, Anapc2, Ssna1, Paxx, Phpt1,
Rabl6, Dnlz, ENSMUSG00000086779, Sec16a, 0610009E02Rik, Agpat2, Surf2, Surf1, Ralgds, Ttf1, Ntng2, Odf2, Set, Pkn3, Zdhhc12, Nup188, Dolk, ENSMUSG00000084143, Lcn2, Niban2, Gm13523, Lrsam1, Zbtb43, Mapkap1, Traf1,
Stom, Gm43761, Ggta1, Rc3h2, ENSMUSG00000098367, ENSMUSG00000099117, Gm13467, Acvr2a, Rnd3, Gm13551, ENSMUSG00000086603, Ifih1, Galnt3, Gm28638, Bbs5, Ubr3, Gpr155, ENSMUSG00000087176, Wipf1, ENSMUSG00000086813, Prkra, Itga4, Gm22606, Zc3h15, Gm13686,
Gm13684, Zdhhc5, Ypel4, Ube2l6, Kbtbd4, Ndufs3, Spi1, Acp2, ENSMUSG00000086206, Slc35c1, Cd82, Alkbh3os1, Prr5l, Ehf, Lmo2, Fbxo3, 4931422A03Rik, Hipk3, Elp4, Immp1l, Arhgap11a, Aqr, D330050G23Rik, Thbs1, Gm13986,
Bmf, Plcb2, Ccdc9b, Phgr1, Ivd, Rad51, Ino80, Nusap1, Oip5, Gm25857, Ehd4, Zfp106, Stard9, Mapda, Lcmt2, Mfap1b, Ctdspl2, Mageb3, Eif3j1, ENSMUSG00000104603, Slc28a2, Bloc1s6, Bloc1s6os, Slc27a2, Usp8,
Itpripl1, Gm29010, Mertk, ENSMUSG00000103532, Slc20a1, Gm56350, Il1a, Gm25703, Stk35, Ubox5, Fastkd5, Lzts3, Crls1, Gm14104, Tmx4, Mkks, Slx4ip, Gm56450, Gm5535, Gm26165, Gm11688, Cfap61, Kiz, Cst3, 3300002I08Rik,
Cst7, Apmap, Abhd12, Fam110a, Bcl2l1, Hck, Mapre1, Eif2s2, Pigu, Mir695, Edem2, Procr, Mmp24os1, Eif6, Gm16098, Uqcc1, Ergic3, 6430550D23Rik, Dlgap4, 4930405A21Rik, ENSMUSG00000074629, Dsn1, Samhd1, Nnat, Blcap,
Tgm2, Snhg11, Ralgapb, Ywhab, Slpi, Cd40, Slc13a3, ENSMUSG00000085274, Kcnb1, 1110018N20Rik, Adnp, Rtf2, LOC118568483, Gnas, Slco4a1, Mrgbp, Helz2, ENSMUSG00000084033, Tpd52l2, Zfp512b, Rgs19, Zc2hc1a, Gm23592, Il7, Gm16685,
Zbtb10, ENSMUSG00000088004, Gm38335, Ca13, Sirpb1b, Sirpb1c, Armc1, ENSMUSG00000048106, Tbl1xr1, Gm43672, Rpl22l1, ENSMUSG00000103827, Sec62, ENSMUSG00000097786, Phc3, Skil, Pik3ca, Zfp639, Acad9, Plk4, Jade1, ENSMUSG00000103843, Rab33b, Gm38160, Mgst2,
ENSMUSG00000104161, Foxo1, Rnf13, P2ry1, ENSMUSG00000102564, Miso1, Mir8120, Gm24150, Gm3513, Gm16000, Etv3, Insrr, Ntrk1, Mrpl24, Sema4a, Mex3a, Lamtor2, Arhgef2, ENSMUSG00000093390, Ash1l, Dap3, Entrep3, ENSMUSG00000086718, Gba1, Krtcap2,
Slc50a1, Adam15, Adar, Ube2q1, 4632404H12Rik, Hax1, Gm19710, Ltap1, Ubap2l, Gm53012, Tpm3, Ints3, Chtop, S100a8, Pogz, Psmd4, Cdc42se1, Mllt11, Arnt, Rps10-ps1, Ensa, Rprd2, Ciart, H2ac19, ENSMUSG00000106587,
H2ac18, Gm20634, ENSMUSG00000105610, ENSMUSG00000097299, ENSMUSG00000097539, Txnip, Polr3gl, Ankrd34a, Rbm8a, 6330549D23Rik, Nras, Gm43066, ENSMUSG00000104973, Slc16a1, Rap1a, Dennd2d, 2010016I18Rik, Dram2, Cept1, Strip1, ENSMUSG00000078604, Ampd2, Tmem167b, Clcc1, Gm43097,
ENSMUSG00000105371, Slc25a24, Gm19391, Vav3, Dph5, A930005H10Rik, Cdc14a, Dbt, Abcd3, ENSMUSG00000057359, Mir760, ENSMUSG00000105057, Gm43351, Ints12, Gstcd, Ube2d3, 4930539J05Rik, Adh5, Gm43724, Eif4e, Mir1956, Gbp5, Gm24457, Gm38006, Lmo4,
Gm43408, Dnai3, Ssx2ip, ENSMUSG00000105698, Fubp1, Dnajb4, Pigk, Cryz, Tyw3, 1810013D15Rik, Cth, Gm24337, ENSMUSG00000085027, Otud6b, Osgin2, ENSMUSG00000078772, Tstd3, Fbxl4, Ndufaf4, Manea, Map3k7, Mdn1, Smim8, Gm12366, Tzmp1,
Ndufb6, Aptx, Nfx1, Ube2r2, Gm26049, Ubap1, Fam219a, Pigo, Atosb, ENSMUSG00000096974, Tesk1, Or13j1, Glipr2, Rnf38, Zcchc7, Coro2a, Tex10, ENSMUSG00000080850, Fktn, Tmem38b, Orm1, Atp6v1g1, Tnfsf15, Tnc, Ttc39b,
Rraga, Haus6, Plin2, Gm49891, Gm12609, Usp1, Leprot, Pde4b, Rnf11, Faf1, Stil, Pdzk1ip1, Ccdc17, C530005A16Rik, Prdx1, Hpdl, Dynlt4, ENSMUSG00000094405, Eri3, Dph2, St3gal3, Med8, Szt2, Ebna1bp2, Cfap57,
Exo5, Akirin1, Utp11, Mtf1, Gnl2, Thrap3, Ago3, Ago1, AU040320, Ncdn, Zmym6, Tmem35b, Ak2, Marcksl1, ENSMUSG00000073753, 1700003M07Rik, Sesn2, Gm12981, Ptafr, Smpdl3b, Stx12, Tent5b, Gpn2, Hmgn2, Cep85,
Stmn1, Paqr7, Aunip, Syf2, Gm12982, ENSMUSG00000085002, Lypla2, Cdc42, Pink1, ENSMUSG00000098364, Mul1, Mrto4, Emc1, Ubr4, Iffo2, 4930515B02Rik, Fbxo42, Plekhm2, Mfn2, Agtrap, Mad2l2, Exosc10, Gm13065, H6pd, Eno1,
Park7, Per3, Camta1, Acot7, Gnb1, Slc35e2, Cdk6, Cyp51, Steap4, ENSMUSG00000105068, Tmem243, Gm29254, Phtf2, Tmem60, A630072M18Rik, Ptpn12, ENSMUSG00000088359, Gm43566, Hycc1, Klhl7, Nup42, Galnt11, Cenpa, ENSMUSG00000101678, Gtf3c2,
Ift172, Gpn1, ENSMUSG00000107142, Gm43809, Pisd, Uvssa, Slbp, ENSMUSG00000106834, Fam193a, Tnip2, Slc75a1, Trmt44, Acox3, D5Ertd579e, Stx18, Gm43020, Gm43181, Qdpr, Lcorl, Pcdh7, 4932441J04Rik, Dthd1, Tbc1d1, C030018K13Rik, Klhl5,
Ugdh, Smim14, Gm43552, ENSMUSG00000107195, Rhoh, Rbm47, Gm26725, Slain2, Gm42803, Ppat, Paics, Srp72, Rest, Stap1, Utp3, Cxcl1, Cxcl2, Art3, Cxcl10, 2010109A12Rik, Ccni, Gm33100, Lin54, Wdfy3, Hsd17b11,
Gm43302, Gbp6, ENSMUSG00000105826, Rps15a-ps5, Mtf2, Ccdc18, Tmed5, Dr1, Zfp1007, Golga3, ENSMUSG00000086247, Chek2, Hscb, Tpst2, Srrd, Hps4, ENSMUSG00000106191, Gm17122, Ankrd13a, 4930515G01Rik, Coq5, ENSMUSG00000094377, ENSMUSG00000096243, ENSMUSG00000081282, Pxn,
Gm14508, Rasal1, Gm15749, Aldh2, Gm42879, Sh2b3, Arpc3, Atp2a2, P2rx4, Tmem120b, AI480526, 4932422M17Rik, Setd1b, Mlxip, Gm15747, Gm42651, Kntc1, Rsrc2, Denr, Kmt5a, Glt1d1, Ran, Septin14, Psph, Crcp,
Asl, Gtf2i, ENSMUSG00000072573, Gm43372, Nsun5, Ccl24, Plod3, Znhit1, Epo, Gnb2, ENSMUSG00000090873, Agfg2, Pilra, Zfp68, Gm42815, C130050O18Rik, Zfand2a, ENSMUSG00000087248, Gm43378, Tecpr1, Gm43267, Atp5mf, Pan3, Slc7a1, Katnal1,
Uspl1, Mm2pr, Fry, Gm20619, Asns, Tmem106b, Gpr85, Smim30, 1110019D14Rik, Mdfic, Gm4876, D830026I12Rik, St7, Gm42852, Pot1a, Calu, Tspan33, Strip2, Smkr-ps, Tmem209, Ssmem1, Akr1b1, Akr1b8, Bpgm, Trim24,
Ubn2, Kdm7a, Gm49041, Dennd11, Trbv12-1, Tpk1, Cul1, ENSMUSG00000052241, Gm25283, Rny3, Rny1, Zfp212, Zfp775, ENSMUSG00000107574, Cycs, 5430402O13Rik, Snx10, Creb5, Prr15, 9130019P16Rik, Znrf2, Nt5c3, Herc6, Smarcad1, Mad2l1,
E230016M11Rik, ENSMUSG00000108371, 0610030E20Rik, Vamp8, Capg, Retsat, Elmod3, Tmsb10, Suclg1, Hk2, ENSMUSG00000109556, Pcgf1, Mogs, Mthfd2, Gm43890, ENSMUSG00000088849, Exoc6b, Pcyox1, Tia1, 1600020E01Rik, ENSMUSG00000093162, Mxd1, Aak1, 2610306M01Rik, Gm44418,
Prokr1, Rab43, Rab7, Rpn1, Tpra1, Gm44123, ENSMUSG00000097693, 1810044D09Rik, Nr2c2, Eogt, Gm20705, ENSMUSG00000088699, Gm44045, Gm22591, Jagn1, Irak2, Tatdn2, Raf1, ENSMUSG00000107994, H1f8, Mir7043, Depp1, Zfp637, ENSMUSG00000042087, Erc1,
Gm44260, Tuba8, Gm15856, M6pr, Aicda, C1s1, Gm45234, Cdca3, Usp5, Cops7a, Zfp384, Ing4, Gm44597, Tapbpl, ENSMUSG00000101162, Ccnd2, Klrb1c, Gm44000, Cd69, Olr1, Gm44182, Smim10l1, Gm43982, Gm17088, Gm17089,
Atf7ip, Gm44140, Mgst1, Aebp2, Gm44013, Bcat1, ENSMUSG00000087277, Med21, Etfbkmt, Amn1, Myadm, Cnot3, ENSMUSG00000085039, Pira12, Lair1, Leng9, Gm15931, Ube2s, Ssc5d, Epn1, Zfp667, Lig1, Zswim9, Bbc3, Gm29442,
Ptgir, Six5, Opa3, ENSMUSG00000089636, Vasp, Gm44698, Bcl3, Pvr, ENSMUSG00000108360, Plaur, Irgq, Gm53033, Rps19, Bckdha, Exosc5, Numbl, ENSMUSG00000084974, Shkbp1, Sptbn4, Blvrb, Akt2, Zfp36, Gm44710, Mrps12, Sars2,
Sirt2, Nfkbib, Ech1, Ggn, Yif1b, Zfp420, Hcst, Dmkn, Lsr, Fam187b, Hpn, Gramd1a, Gm12758, ENSMUSG00000086526, Gm44836, ENSMUSG00000108333, ENSMUSG00000093153, Cebpa, Gm45091, Rhpn2, 1600014C10Rik, ENSMUSG00000108332, AW146154, Gm20449, Zfp788,
Zfp141, Cd33, Klk1b12-ps, Spib, Napsa, Atf5, ENSMUSG00000074141, Nup62, Akt1s1, Tbc1d17, Mir707, Irf3, Bcl2l12, Pth2, Ppfia3, Mtag2, Gm45619, Sphk2, Rpl18, ENSMUSG00000003271, ENSMUSG00000109602, Saa3, Zdhhc13, ENSMUSG00000108950, Htatip2,
E030018B13Rik, Klf13, Lrrk1, Gm44668, Chd2, Mrps11, Mrpl46, Polg, ENSMUSG00000108599, Ticrr, Arpin, Idh2, Rccd1, Whamm, Gm10160, Tm6sf1, Gm45014, Il16, ENSMUSG00000085080, Gm39043, Tlnrd1, ENSMUSG00000109341, Gm44995, Eed, E230029C05Rik,
Gm45223, Gm45220, Gm37008, Rab30, ENSMUSG00000074024, Gm44507, Gm33882, Dgat2, Arrb1, P2ry2, Arap1, ENSMUSG00000110195, Anapc15, Il18bp, Pgap2, Nup98, Trim21, Arfip2, ENSMUSG00000089847, Gm45799, ENSMUSG00000081911, Rrp8, Ilk, Taf10, Ppfibp2,
Wee1, Swap70, Adm, B430319F04Rik, Ctr9, Mical2, Bmal1, Gm44777, Pik3c2a, ENSMUSG00000108461, Thumpd1, ENSMUSG00000053358, Tnrc6a, Il21r, Eif3c, Cln3, Apobr, Il27, Gm21984, Mylpf, Tbc1d10b, ENSMUSG00000108760, Rnf40, Cfap119, Stx4a,
Kat8, Itgam, ENSMUSG00000108596, Gm44850, Inpp5f, Gm35147, Fam53b, Mgmt, 9430038I01Rik, Lrrc27, Stk32c, Gm45328, Mir202, ENSMUSG00000085354, Mir7686, Bet1l, Ric8a, Gm45785, Ifitm2, Gm45717, Taldo1, Tnni2, Lsp1, Cd81, R74862,
Fadd, Arhgef18, Gm44776, Snapc2, Timm44, Naxd, F10, Slc9d1, Dcun1d2, ENSMUSG00000107742, Tfdp1, BB014433, Agpat5, Gm10060, Thsd1, Vdac3, Gm45555, Gpat4, ENSMUSG00000103925, Plekha2, ENSMUSG00000110148, Gm45237, Gm45413, ENSMUSG00000087981, Gsr,
Gm29243, ENSMUSG00000110015, Cldn23, Fgf20, Micu3, Mir7666, B430010I23Rik, Mtus1, Ufsp2, Cfap96, Acsl1, Casp3, Primpol, Cdkn2aip, 2500002B13Rik, Hmgb2, ENSMUSG00000109797, Clcn3, ENSMUSG00000045746, Nek1, Msmo1, Gm32568, ENSMUSG00000111594, Borcs8, Rfxank,
ENSMUSG00000079033, Lrrc25, Lsm4, Jund, ENSMUSG00000080058, Mast3, Abhd8, Bst2, Zfp617, Nr3c2, Smad1, Inpp4b, Il15, Tbc1d9, ENSMUSG00000074228, Elmod2, Mir27a, Mir24-2, Mir23a, Gm26532, Mir3074-2, Zswim4, Rad23a, Rnaseh2a, Dhps,
Gpt2, ENSMUSG00000098534, Gm45640, Mt2, Nup93, Nlrc5, Gm7418, Ciapin1, Coq9, Ccdc102a, Pdp2, Matcap1, ENSMUSG00000110611, Tsnaxip1, Ranbp10, Slc7a6os, Prmt7, Dhodh, Zfp821, St3gal2, Ddx19a, Glg1, Mlkl, Wdr59, Zfp1,
1700030J22Rik, Gan, Cmip, Osgin1, Gm45747, Fbxo31, Slc7a5, ENSMUSG00000074052, Cdt1, Aprt, Ankrd11, 2810013P06Rik, Tcf25, 4732419C18Rik, Gm45866, ENSMUSG00000085030, Gm26759, Kbtbd3, Aasdhppt, Birc3, Jrkl, Cep57, Fam76b, Zfp558, Zfp266,
Icam1, Icam4, Tmed1, Rab3d, Plppr2, Zfp653, Gm16845, Gm49318, Zfp809, Anln, Gm31408, Gm27201, Srpra, Foxred1, Ddx25, Pus3, Hyls1, Pate2, Chek1, Or8g37, Gm48127, ENSMUSG00000110747, Usp2, Hyou1, ENSMUSG00000111088,
Rps25, Trappc4, Cenatac, Gm47230, Gm24166, Tmem25, Gm48702, Atp5mg, Il10ra, Sidt2, Rexo2, Gm5617, Rbm7, Tex12, Fdxacb1, Cfap68, Alg9, Pstpip1, Snx33, Imp3, ENSMUSG00000074284, Sin3a, Commd4, Cox5a, ENSMUSG00000111180,
Tle3, ENSMUSG00000074256, Fem1b, Map2k1, Rab11a, Dennd4a, Parp16, Plekho2, Rbpms2, Oaz2, Zfp609, Trip4, Aph1b, Rab8b, Gm47047, Gm18587, ENSMUSG00000096160, Cgnl1, Tcf12, Mns1, Atosa, Eef1a1, Ttk, Gm36927, Cyb5r4,
Snx14, Snhg5, Gm10634, Mthfsl, Bcl2a1d, Gm37560, Mthfs, Morf4l1, Gm2497, Gm29605, ENSMUSG00000101615, Mrps22, Pik3cb, Armc8, Topbp1, Cdv3, Uba5, Acad11, Aste1, Nek11, Cish, 6430571L13Rik, Rassf1, Hyal2, Mon1a,
Uba7, Qars1, Ndufaf3, ENSMUSG00000103103, Mir191, Slc26a6, Camp, Map4, Ltf, Ccrl2, Mlh1, Epm2aip1, Pdcd6ip, Ubp1, Bcl2a1c, Cmtm6, Rpsa, Gm24044, Gm47095, Ss18l2, Klhl40, Gm47108, Ano10, Abhd5, Ccr1,
Ccdc22, Gm36995, Praf2, Gripap1, Cybb, Mid1ip1, Cask, Kdm6a, Wdr44, Steep1, Zdhhc9, Mmgt1, Rbmx, Ids, Emd, Ikbkg, G6pdx, Gab3, F8, Snx12, Ercc6l, Nap1l2, Pgk1, P2ry10b, Sh3bgrl,
Tasl2, Apool, Timm8a1, Zmat1, Psmd10, Nxt2, Acsl4, Gnl3l, Phf8, Hsd17b10, Mageh1, 9530051G07Rik, Ctps2, Tlr7
